Phenotype: sex muscle morphology variant
Species: Caenorhabditis elegans
Database: WormBase phenotype annotations
Description: Any variation in the morphological appearance of the sex muscles compared to control animals.
Identifier: WBPhenotype:0000925
Parent terms: is a nonstriated muscle morphology variant

Genes whose perturbation gives this phenotype (2):
- egl-31: (allele) WBPaper00000635
- sem-5 (Sex muscle abnormal protein 5): (allele) WB:WBVar00090254
